ZBTB8B (zinc finger and BTB domain containing 8B)
Homo sapiens, ChEA3 tissue library, retina

Content: genes co-expressed with the factor in samples of this tissue

Co-expressed genes (300):
C2orf92, LHFPL5, MCM9, PGBD2, SUCLG2P4, FAM221A, B4GALNT2, FIRRM, CFAP251, ZBTB8A, TMEM213, LCN15, CCDC90B, LRRC74B, KCTD19, RPS6KA5, SFXN2, PCDHB1, KLF8, RP11-551L14.4, DELEC1, TECRL, NXNL2, KIAA2012, XRCC2,
AP002962.1, ODF2L, AC024560.3, SHISAL2A, ASB4, ZC3H12D, IKZF3, SCML4, ZNF445, SPINK9, RP5-1000K24.2, SLC35E3, ACBD7, ZDHHC15, TPH2, C2orf81, TAMM41, TCEANC2, SPP2, PCDHA4, RP11-402K9.1, F2RL3, TMEM236, TMC2, EFHC1,
CFAP69, RP11-307A17.2, RP11-15G8.1, FAM180B, CYB5R4, TTC34, INTU, ZNF19, ANKLE1, CLEC2D, SPATA6L, PDE3B, ASB3, GOLGA2P11, GK5, ZNF66, UGT1A1, RP11-9J18.1, ANKRD20A3P, ALG11, KPNA5, KIAA1328, ERVW-1, CATSPERB, IGFL2,
PPP5D1P, HTR3B, ITK, FBXO24, FAM241A, LRRD1, TMEM116, CPN2, FGF13, TAC4, MYCBPAP, SRD5A1, USHBP1, RP11-10O17.1, ORC4, ELAPOR1, ABO, AC156455.2, MCPH1, RP5-1198O20.5, CAPS, KIR3DX1, FRK, AL596220.1, ZNF506,
TMEM78, RP11-111M22.2, CTCFL, SYCP1, NOS1, EPPIN, CHST12, ACSM2B, POTEC, TEX35, PLA2G4D, TCAF2, FAM228B, HYKK, ENPP7P8, CYP46A1, CRYBB2P1, C5AR2, HNRNPA1P54, CSPG4P12, HELB, IL12RB1, AP4S1, ABCB4, FFAR4,
PRDM14, AC004980.9, GTSF1, EFCAB5, CCDC30, RP11-15J10.8, CTC-281F24.3, IDO2, LDHAL6CP, ANKS4B, CLLU1, AC073065.3, LST1, EFCAB11, ZNF493, XAF1, MTCYBP14, ATP10B, SEPTIN7P2, SCIMP, EFCAB3, LCLAT1, BTNL9, MGAT4C, SLC14A2,
CCDC122, ZNF891, LIN28A, PLA2G7, RGS13, MS4A2, ZKSCAN3, ZSCAN30, CORIN, CEP43, LINC02898, PDE10A, OR7A5, FAM153CP, DNAH12, OTOA, PRRG3, KLK2, HINFP, AC007040.11, ZNF471, ZNF675, LINC00680, RP11-536C10.3, RP11-504P24.3,
SULT1C5P, ZNF383, IQCF3, ANKRD20A19P, NFX1, ZNF556, RPL3L, ANXA13, SCRG1, FBXO15, XKR4, TPM3P9, ACSM2A, SIGLEC8, PXYLP1, MOGAT3, ZNF37BP, BEST3, ARHGAP15, APELA, FER1L5, FFAR2, AP006285.1, AP006285.2, OPRM1,
CTD-3088G3.8, RP11-286N22.8, PPIAL4G, ZNF788P, KATNAL2, SPC25, HLA-DQA1, ZNF850, CACNB4, MROH7, NANOG, CA5A, RHOH, FSIP2, CD226, RP11-386I23.1, MACC1, NECTIN4-AS1, SULT1B1, CTD-2206N4.4, DYNAP, C4orf36, DLEU1, SPN, TOGARAM2,
GLIPR1L2, DIPK2B, MS4A10, ANKRD20A5P, EYA3, CYP1A2, ZNF26, MX2, KLRG1, AC008072.1, IGSF6, KCNV1, MORC4, OR7E94P, LPAL2, CFAP54, WHAMMP2, ZNF829, TSEN2, KLRD1, KYNU, PLG, KRT26, SLC19A3, APOL4,
AC010980.2, AL354828.1, RPAP2, COL28A1, SFT2D2, AC079753.4, CYB5R5, GDPGP1, DNTTIP2, DPPA4, STRC, NME7, SPATA17, REL, KCNMB1, CECR7, CYP4F3, CYP4F8, ACSBG1, MIPOL1, SIGLEC10, ZNF527, ZNF667, WDPCP, CIBAR2,
ASTN2, ASPA, ADAM32, SPRYD4, CEACAM22P, SLC11A1, FAM153B, RP11-74M13.4, ARL11, OR11A1, RP11-749H20.3, RP11-229P13.2, CLN5, KLHL6, TMEM212, TNFRSF9, CCDC38, VPS13B, MTRFR, TBC1D8B, FCRL5, RHD, GRAMD4P3, GALR1, ADH4
